Organism: Mus musculus
Source: miEAA, miRTarBase mature

microRNAs (2):
- mmu-miR-136-5p
- mmu-miR-541-5p

microRNA set: Usp15
